microRNA set: GAGUUGG
Species: Homo sapiens
Database: miEAA, miRBase Seed family mature

microRNAs (1):
hsa-miR-571
